Organism: Mus musculus
Source: Enrichr library miRTarBase 2017
Set type: experimentally supported targets of a microRNA
Resource: http://mirtarbase.mbc.nctu.edu.tw/

Genes (23):
Ptp4a3, Unc5c, Ca10, Gja5, Map7d1, Pten, Traf6, Rcor3, Hif1a, C6ORF222, Cebpa, Lrig2, Spred1, Lifr, Abca1, Cab39, Mapre1, Prkaa1, Cdc42ep3, Enpp6, Bsn, Sptbn1, Zbtb34

Set: mmu-miR-144-3p
